Organism: Xenopus tropicalis
Source: Gene Ontology annotations
Aspect: biological process
Evidence codes: IBA biological aspect of ancestor

Genes annotated directly (1):
- nedd4 (NEDD4 E3 ubiquitin protein ligase): involved in, IBA

Further genes annotated to more specific terms (5):
- tfb2m
- mterf2
- tefm
- tfb1m
- tfam

GO term: mitochondrial transcription
The synthesis of RNA from a mitochondrial DNA template, usually by a specific mitochondrial RNA polymerase.
Identifier: GO:0006390
Synonyms: transcription from mitochondrial promoter
Parent terms: is a mitochondrial RNA metabolic process; is a DNA-templated transcription; part of mitochondrial gene expression
Child terms with annotated genes: transcription initiation at mitochondrial promoter (3); transcription elongation by mitochondrial RNA polymerase (1); termination of mitochondrial transcription (1)
